Organism: Homo sapiens
Source: Gene Ontology annotations
Aspect: biological process
Evidence codes: IBA biological aspect of ancestor; IEA electronic annotation; IMP mutant phenotype; ISS sequence or structural similarity

Genes annotated directly (5):
- CFAP206 (cilia and flagella associated protein 206): involved in, ISS; IBA; IEA
- CLXN (calaxin): involved in, ISS; IEA
- KIF9 (kinesin family member 9): involved in, ISS; IEA
- TEX101 (testis expressed 101): involved in, ISS; IBA; IEA
- TPPP2 (tubulin polymerization promoting protein family member 2): involved in, IMP PMID:30680919; ISS; IEA

Further genes annotated to more specific terms (18):
ADAM7, CCR6, CFAP69, DEFB1, EPPIN, IQCF1, IRGC, PGAM4, PRDM14, RNASE10, SEMG1, SEMG2, TAC1, TAC3, TAC4, TACR1, TACR2, TACR3

GO term: regulation of flagellated sperm motility
Any process that modulates the frequency, rate or extent of flagellated sperm motility.
Identifier: GO:1901317
Parent terms: is a regulation of cilium movement involved in cell motility; is a regulation of reproductive process
Regulates: regulates flagellated sperm motility
Child terms with annotated genes: negative regulation of flagellated sperm motility (3); positive regulation of flagellated sperm motility (15)
